CA12
Homo sapiens, miEAA, miRTarBase mature

microRNAs (24):
hsa-miR-190a-3p, hsa-miR-502-3p, hsa-let-7b-5p, hsa-miR-5011-5p, hsa-miR-3164, hsa-miR-2355-3p, hsa-miR-4646-3p, hsa-miR-16-5p, hsa-miR-18a-5p, hsa-miR-4433b-5p, hsa-miR-103b, hsa-miR-1277-5p, hsa-miR-103a-3p, hsa-miR-3924, hsa-miR-329-5p, hsa-miR-501-3p, hsa-miR-3118, hsa-miR-18b-5p, hsa-miR-548m, hsa-miR-335-5p, hsa-miR-4735-3p, hsa-miR-134-5p, hsa-miR-6820-3p, hsa-miR-124-3p
